Organism: Homo sapiens
Source: Harmonizome dataset GO Biological Process Annotations 2015
Set type: biological process

Genes (21):
ADORA1, ANKLE2, CDCA2, CNEP1R1, DLC1, DUSP26, GBA1, IGBP1, NSMF, PINK1, PPP1R15A, PPP1R16B, PPP1R7, PPP2R5A, PRKCD, PTPA, SMPD1, SYMPK, TGFB1, YWHAB, YWHAE

Gene list: regulation of protein dephosphorylation
Any process that modulates the frequency, rate or extent of removal of phosphate groups from a protein. (Gene Ontology, GO_0035304)
Link: http://amigo.geneontology.org/amigo/term/GO:0035304
